congestive heart failure
Homo sapiens, Harmonizome dataset HPO Gene-Disease Associations

Heart failure caused by dysfunction of the MYOCARDIUM, leading to defective cardiac emptying (contraction) or filling (relaxation).. Failure of the heart to pump a sufficient amount of blood to meet the needs of the body tissues, resulting in tissue congestion and edema. Signs and symptoms include shortness of breath, pitting edema, enlarged tender liver, engorged neck veins, and pulmonary rales.|Heart failure involving the LEFT VENTRICLE.|Heart failure involving the RIGHT VENTRICLE.|A heterogeneous condition in which the heart is unable to pump out sufficient blood to meet the metabolic need of the body. Heart failure can be caused by structural defects, functional abnormalities (VENTRICULAR DYSFUNCTION), or a sudden overload beyond its capacity. Chronic heart failure is more common than acute heart failure which results from sudden insult to cardiac function, such as MYOCARDIAL INFARCTION.|1. inadequacy of the heart so that as a pump it fails to maintain the circulation of blood, with the result that congestion and edema develop in the tissues; SEE ALSO forward heart failure, backward heart failure, right ventricular failure, left ventricular failure. SYN cardiac failure, cardiac insufficiency, congestive heart failure, myocardial insufficiency. 2. resulting clinical syndromes including shortness of breath, pitting edema, enlarged tender liver, engorged neck veins, and pulmonary rales in various combinations.|Heart failure accompanied by EDEMA, such as swelling of the legs and ankles and congestion in the lungs. (Experimental Factor Ontology, EFO_0000373)

Link: http://compbio.charite.de/hpoweb/showterm?id=HP:0001635
Set type: phenotype
Association: gene-phenotype associations by mapping disease genes to disease phenotypes
Measurement: association by data aggregation

Genes (128):
DES, BAZ1B, MT-TK, SLC2A10, LIMK1, JUP, SDHB, TNNT2, RPS19, ACTC1, LDB3, GTF2IRD1, RASA1, TMPO, TF, MT-CO2, TAFAZZIN, IRF5, IGHV4-34, ACAD9, IDS, PHYH, CISD2, MT-ND4, MT-TQ,
MT-TF, ADCY5, TSC2, SMAD4, TRIM37, MT-TH, RAB3GAP2, ENG, GJA1, HLA-DRB1, MT-TW, DMD, CAV1, CCN2, RET, PSMB8, FGF23, SCN4A, TSC1, GTF2I, IKBKG, CLIP2, MT-CO3, FGD1, MT-TL1,
HADHB, GDF2, PSEN2, SDHD, ELAC2, BAG3, MT-TE, SGCD, DTNA, HBA2, ADAMTSL2, KCNJ5, MT-ND1, MYLK2, PLOD1, GNA11, KIF1B, COL1A2, TPI1, ELN, RFC2, LMNA, MYH7, APOA1, GATAD1,
MT-TS1, FLNA, EPG5, PTEN, GNPTAB, DNAJC19, TNNI3, AGGF1, VHL, MT-TS2, GLB1, SCN5A, PLN, TMEM70, HADHA, PSEN1, DSP, MT-CO1, PRKAR1A, WFS1, SLC17A5, GBA1, TBL2, CSRP3, CLIC2,
CP, EYA4, HBA1, EFEMP2, WRN, FBLN5, MT-ND5, FBN1, ABCC9, CASR, CAV3, FXN, AKT2, ABCC6, PRKAG2, TPM1, ACVRL1, MYD88, SLC19A2, SLC22A5, CCR6, GLA, ENPP1, HFE, MT-ND6,
SNAP29, ALMS1, COL1A1
